# microtubule bundle

Organism: Mus musculus
Source: Gene Ontology annotations
Aspect: cellular component
Evidence codes: IBA biological aspect of ancestor; IDA direct assay; IEA electronic annotation; ISO sequence orthology; ISS sequence or structural similarity

An arrangement of closely apposed microtubules running parallel to each other.

Genes annotated directly (6):
- Numa1 (nuclear mitotic apparatus protein 1): located in, ISS; IEA; ISO
- Tppp3 (tubulin polymerization-promoting protein family member 3): colocalizes with, IEA; ISO
- Tppp (tubulin polymerization promoting protein): colocalizes with, IEA; ISO
- Atat1 (alpha tubulin acetyltransferase 1): located in, IDA PMID:23720746
- Mtcl1 (microtubule crosslinking factor 1): is active in, IBA | located in, IDA PMID:23902687
- Mark2 (MAP/microtubule affinity regulating kinase 2): located in, ISS; ISO

Identifier: GO:0097427
Synonyms: microtubule fascicle
Parent terms: is a cellular anatomical structure; part of cytoskeleton
Child terms with annotated genes: cytoplasmic microtubule bundle (1)
